# putrescine transmembrane transporter activity

Organism: Saccharomyces cerevisiae S288C
Source: Gene Ontology annotations
Aspect: molecular function
Evidence codes: IBA biological aspect of ancestor; IDA direct assay; IMP mutant phenotype

Enables the transfer of putrescine from one side of a membrane to the other. Putrescine is 1,4-diaminobutane, the polyamine formed by decarboxylation of ornithine and the metabolic precursor of spermidine and spermine.

Genes annotated directly (3):
- SAM3 (bifunctional polyamine/amino acid permease SAM3): enables, IDA PMID:17218313; IMP PMID:17218313
- UGA4 (Uga4p): enables, IMP PMID:14985124
- DUR3 (Dur3p): enables, IDA PMID:17218313; IMP PMID:17218313; IBA

Identifier: GO:0015489
Parent terms: is a polyamine transmembrane transporter activity
